PMC6097464 SF7
Homo sapiens, Enrichr library PFOCR Pathways 2023

Study: PMC6097464
Set type: genes read from a pathway figure of a published paper
Resource: https://pfocr.wikipathways.org/

Genes (18):
ACVR1, BAMBI, BMP2, BMP6, BMPR2, E2F5, FST, INHBA, LTBP1, NOG, RHOH, SMAD3, SMAD7, SMURF1, SMURF2, TGFB2, THBS1, TNF
